# Benzatropine

Organism: Homo sapiens
Source: Enrichr library IDG Drug Targets 2022
Set type: protein targets of a drug or compound
Resource: https://drugcentral.org/

Genes (24):
ADRA1A, ADRA1B, ADRA1D, ADRA2A, ADRA2B, ADRA2C, CHRM1, CHRM2, CHRM3, CHRM4, CHRM5, DRD3, HRH1, HRH2, HTR2A, HTR2B, HTR2C, HTR6, PGRMC1, SIGMAR1, SLC6A19, SLC6A2, SLC6A3, SLC6A4
